Gene list: Short Tail MP:0000592
Species: Mus musculus
Database: Enrichr library MGI Mammalian Phenotype Level 4 2024
Set type: genes associated with a phenotype
Resource: http://www.informatics.jax.org/

Genes (88):
Mysm1 Dll3 Ptch1 Npr2 Nkx3-2 Thra Igf2r Trip13 Noto Lmx1a Axin1 Myc Irs1 Cep57 Zbtb16 Tfpi Pofut1 Fzd7 Tacc3 Thrb Bmper Sfn Prkar1a Adamtsl2 Wnt5a
Twsg1 Ror2 G3bp1 Cyld Bmp5 Lrp6 Lepr Ripk4 Selenop T Csf1 Dll1 Mthfr Rpl31 Pole3 Tcf15 Map3k7 Lfng Fgf3 Cyp51 Chuk Vangl2 Ndfip1 Irf6 Nppc
Ssbp3 Fgfr1 Fgfr3 Papss2 Rpl24 Cdx2 Gusb Zic3 Mesp2 Gdf11 Phex Xrcc2 Cbs Por Hfe Slc13a1 Epha2 Scube3 Porcn Pax1 Pappa2 Dact1 Pard3 Nsdhl Sestd1
Ripply2 Prickle1 Hes7 Meox1 Cyp26a1 Fras1 Jdp2 Ihh Psen1 Fgf9 Rpl38 Dot1l Tbx6
